Organism: Homo sapiens
Source: ChEA3 tissue library, adipose
Content: genes co-expressed with the factor in samples of this tissue

Co-expressed genes (300):
CBX7, BCL2L2, C1orf115, NDRG2, ALDH2, STAT5B, SNN, MT-ND4, MT-CO1, MFNG, FBXW4, CD300LG, GPIHBP1, MT-ND2, SNX1, GIMAP6, HLA-E, EFNA1, SAP30L, MCAM, MAOB, CAT, AIF1L, CA4, EZH1,
GIMAP8, S1PR1, CHMP3, MT-ND1, ITGB1BP1, DMTN, TSPAN15, MAN2A2, TMEM37, GPC3, TNIP1, MT-CYB, DDX42, IGIP, PHF10, MT-ATP6, SUN1, PARM1, TMEM109, CDH5, CRY2, EIF4E3, RASSF3, MTURN, MMRN2,
TPRG1L, DSG2, CYYR1, TEK, TEF, ZNF204P, CPNE2, ALAD, CRTAP, CREBL2, PLAAT3, DIPK2B, MT-CO3, ESAM, MEOX2, EPHX2, TRARG1, TMEM132C, CNPPD1, MBD2, TNFSF10, GNAI1, RAB6B, BHMT2, EPB41L4B,
MAPT, SPARCL1, ITM2A, FHL1, EPAS1, NMNAT3, KLF11, DDHD2, MYZAP, CYP26B1, CAPN11, SETD3, MEOX1, ADCY6, ECSCR, CTSF, SORBS1, ENPP4, MYCT1, GNAL, GPRC5B, RGL2, CTD-2224J9.8, ADGRL4, FLI1,
CLEC14A, RNF130, N4BP2L1, UBA2, EMCN, CLU, SEMA3G, NIPSNAP3B, KAT2B, PRKCD, DUSP22, PCOLCE2, ITIH5, RHOQ, PECAM1, DYNLL2, ADGRF5, KCNIP2, SLC29A1, KL, CTDSP1, SCNN1B, INPP5K, PALMD, TSPAN12,
MOAP1, TXNIP, TM4SF18, APOL3, RASL12, FAXDC2, CD34, SV2B, TMEM50B, PDGFB, ECM2, CTB-167G5.7, ANKRD29, ZNF706, LMO2, PDE2A, DYNC1LI2, ZBTB14, HNRNPUL2, CHRDL1, AQP7, TMEM150C, FAM107B, ANGPTL2, WNT11,
MAOA, RBM17, CALB2, HMGB1, ZMYND11, LYRM9, SCN4B, INHBB, SOX7, TMEM273, MT-ND6, PIK3IP1, LDB2, STX16, ARHGEF37, PYGL, ORMDL3, ICAM2, LPAR6, CCDC178, CALM1, NUB1, FAM124B, LMBRD1, USP4,
PCDHB4, CRYAB, SCUBE2, PKP1, GIMAP1, PRKAR2B, PEX5, MATN2, AF186192.5, PBXIP1, F11R, ASPRV1, VTI1B, SH3BGRL2, SMARCE1, NDRG1, CTDSP2, BTNL9, CLIC2, CCL14, GIMAP7, RAPGEF3, SBDS, EFCAB14, ITM2B,
SLC44A2, TMEM140, ANAPC16, ARHGEF15, GSN, FP325317.1, DCAF8, JAM2, POU6F1, TNFSF12, ST6GALNAC6, TCN2, CSDE1, PLVAP, PTPN18, ABLIM1, ARHGEF7, RRAGD, SYNPO, REEP5, ARGLU1, PTPRN2, LEP, ENTREP1, PIK3CB,
CD40, MTUS1, CCDC69, NEURL1B, HNRNPH3, GPR160, HNMT, ZBED10P, RAMP2, SELENOP, EPB41L2, LSM14A, ASPNAT, RNF146, HEY1, LGALS8, AIFM2, PCMTD2, TNN, ESYT1, ECRG4, HBP1, LGALS3, RFTN1, MLLT6,
CD99L2, MAPK3, CCDC85A, KHNYN, IRX6, GNG11, ERG, POLR3GL, A2M, MARK1, SLC24A3, BCL6B, PGM5, PLSCR4, SLC60A1, PJA1, ST6GAL1, GIMAP5, RENBP, SLC25A27, KLHL14, TIE1, CERT1, ALS2CL, CEACAM21,
VEGFB, NDFIP1, ADAM22, ARAP3, IFNGR1, RAI2, YTHDC1, ADPRH, ANKRD40, CDKN1B, GPRASP1, SLC66A3, RBP7, RASSF10, PCDHB15, STX7, RABL3, KDR, POU2AF3, GYG2, PDE9A, GJA4, PRELP, DHRS12, HOXB3

Transcription factor: FOXO4 (forkhead box O4)
